Phenotype: caudal fin lepidotrichium
Organism: Danio rerio
Source: ZFIN single-gene phenotypes, by affected structure or process
Aspect: zebrafish anatomy
Lepidotrichium which is part of the caudal fin.
Identifier: ZFA:0001550
Synonyms: caudal fin lepidotrichia; caudal fin ray
Parent terms: is a lepidotrichium; part of caudal fin skeleton
Child terms with annotated genes: caudal fin principal ray (11); branched caudal fin ray (1)

Genes whose perturbation gives this phenotype (10):
- bmp1a (bone morphogenetic protein 1a): (fractured) bmp1a<tp34/tp34> ZDB-PUB-190807-16
- col22a1 (collagen, type XXII, alpha 1): (fused with caudal fin lepidotrichium) col22a1<j131/j131>; y1Tg/y1Tg ZDB-PUB-090616-31; (malformed) col22a1<j131/j131>; y1Tg/y1Tg ZDB-PUB-090616-31; (undulate) col22a1<j131/j131>; y1Tg/y1Tg ZDB-PUB-090616-31
- eda (ectodysplasin A): (aplastic) eda<dt1261/dt1261> (TL) ZDB-PUB-081008-12
- edar (ectodysplasin A receptor): (aplastic) edar<te370f/te370f> (TU) ZDB-PUB-081008-12
- evx1 (even-skipped homeobox 1): (joint absent) evx1<i232/i232> (AB) ZDB-PUB-110518-28; (lacks parts or has fewer parts of type lepidotrichium joint) evx1<i232/i232>; ens700Tg/ens700Tg ZDB-PUB-170817-6; (undivided) evx1<i232/i232> (AB) ZDB-PUB-110518-28; 2 more
- lef1 (lymphoid enhancer binding factor 1): (hypoplastic) lef1<nl2/nl2> (WIK/AB) ZDB-PUB-110901-9
- rspo2 (R-spondin 2): (decreased amount) rspo2<js201/js201> ZDB-PUB-141203-53
- slc12a7a (solute carrier family 12 member 7a): (increased length) slc12a7a<dmh39/+> ZDB-PUB-190902-23
- sp7 (Sp7 transcription factor): (undulate) sp7<hu2790/hu2790> ZDB-PUB-160320-10
- trpm7 (transient receptor potential cation channel, subfamily M, member 7): (composition) trpm7<j124e1/j124e1> ZDB-PUB-050413-15

Further genes annotated to more specific terms (10):
- waslb (WASP like actin nucleation promoting factor b)
- prkcz (protein kinase C, zeta)
- golgb1 (golgin B1)
- cdkl5 (cyclin dependent kinase like 5)
- unm_mh18
- tmem38b (transmembrane protein 38B)
- col9a1c (collagen, type IX, alpha 1c)
- hoxb13a (homeobox B13a)
- hoxc13a (homeobox C13a)
- wnt16 (wingless-type MMTV integration site family, member 16)
